Organism: Homo sapiens
Source: Harmonizome dataset GeneRIF Biological Term Annotations
Set type: biological term
Association: gene-biological term associations from literature-supported statements describing functions of genes
Measurement: association by literature curation

Genes (155):
ABCB1, ABCC1, ABCC8, ACE, ACTC1, ADCY8, ADRA2A, ADRA2B, AGTR1, AMELX, APC, APOE, ARR3, ATP13A2, BAAT, BCHE, BRAF, BRCA1, BRCA2, CCL2, CCM2, CHAF1A, COL2A1, COL7A1, CP,
CRP, CRTC1, CST3, CTF1, CTLA4, CTTN, CUL5, DAZ1, DAZL, DNMT3A, DNMT3B, DRD2, EGFR, EYS, EZH2, F7, F8, FAS, FASLG, FHIT, FSHB, G6PD, GAA, GABBR1, GAD1,
GALT, GGT1, GLTP, GLTPP1, GPX1, GRIN1, GSR, GSTA4, GYPB, HBA1, HBB, HBE1, HGF, HLA-B, HLA-C, HPRT1, ID4, IFNG, IL10, IL1A, IL6, ITGA4, ITGB3, KCNG4, KCNH2,
KCNJ2, KCNQ1, KCNQ2, KCNQ3, KDR, KEL, KIT, KMT5AP1, LEP, LGALS3, LMNA, MAPK10, MBD3, MCRS1, MHS2, MIR146A, MIR149, MIR196A2, MIR217, MIR499A, MLH1, MST1R, MYC, MYH7, NEFL,
NINJ2, NOS3, NPPB, PDGFRA, PHOX2B, PIK3CA, PKP2, PLAU, POMC, POU1F1, PRKCH, PRNP, PROC, PTPN6, REN, RFXAP, RHD, RNASEL, RUNX1, RXRA, SCN5A, SDHD, SELE, SIRT1, SIRT2,
SLC12A3, SLC22A12, SLC25A13, SLC40A1, SMARCA4, SMN2, SOD1, SPP1, SRPK1, SSTR1, SSTR2, SSTR5, SYK, TARDBP, TAT, TERT, TGFB1, THAP1, TNFRSF11B, TNFRSF13B, TNNI3, TP53, TP53BP1, TPMT, TRPA1,
TRPM8, TRRAP, UCP3, UMOD, VWF

Set: silent
